Organism: Homo sapiens
Source: miEAA, GO Annotations indirect mature

microRNAs (4):
- hsa-miR-125a-5p
- hsa-miR-125b-5p
- hsa-miR-335-5p
- hsa-miR-34a-5p

microRNA set: nucleolus organizer region (GO:0005731)
